regulation of synapse structural plasticity
Canis lupus familiaris, Gene Ontology annotations

Any process that modulates the frequency, rate or extent of synapse structural plasticity. Synapse structural plasticity is a type of cytoskeletal remodeling; this remodeling is induced by stimuli that can lead to long term potentiation and it can be activity-dependent or -independent. Examples of cytoskeletal changes include the formation of new spines and increase in spine size; this can be accompanied by the insertion of greater numbers of glutamate (or other neurotransmitter) receptors into the post-synaptic membrane.

Identifier: GO:0051823
Synonyms: regulation of synaptic structural plasticity
Parent terms: is a regulation of synapse organization
Child terms with annotated genes: positive regulation of synapse structural plasticity (2)
Aspect: biological process
Evidence codes: IEA electronic annotation

Genes annotated directly (2):
- CHRNA7 (cholinergic receptor nicotinic alpha 7 subunit): involved in, IEA
- CTNNA2 (catenin alpha 2): involved in, IEA

Further genes annotated to more specific terms (2):
- CAMK1 (calcium/calmodulin dependent protein kinase I)
- SHANK3 (SH3 and multiple ankyrin repeat domains 3)
